deoxyribonuclease II activity
Bos taurus, Gene Ontology annotations

Catalysis of the endonucleolytic cleavage of DNA to nucleoside 3'-phosphates and 3'-phosphooligonucleotide end-products.

Identifier: GO:0004531
Parent terms: is a DNA endonuclease activity, producing 3'-phosphomonoesters
Aspect: molecular function
Evidence codes: IBA biological aspect of ancestor; IEA electronic annotation; ISS sequence or structural similarity

Genes annotated directly (2):
- DNASE2B (deoxyribonuclease 2 beta): enables, IEA; IBA
- DNASE2 (deoxyribonuclease 2, lysosomal): enables, IEA; IBA; ISS
